Th1-Cell Function in Systemic Lupus Erythematosus
Homo sapiens, Enrichr library Elsevier Pathway Collection

Set type: genes taking part in a curated pathway
Resource: http://www.transgene.ru/disease-pathways/

Genes (55):
MTOR, CD247, CD4, IL10, IFNG, GRB2, PIK3CG, PRKCD, AKT1, IL12A, ITPR1, FYN, CD3E, TRB, JAK1, CREM, MAPK1, IL12B, CD3G, IL2, FCER1G, NFATC2, TBX21, LAT, IKZF1,
NFATC1, CD80, ETS1, PDPK1, STAT1, MAPK14, CREB1, LCK, SOS1, IL4, ICOS, SYK, CD3D, IL12RB2, CD86, JAK2, MAP2K2, IFNGR2, TRA, MAPK3, PLCG1, TYK2, IFNGR1, MAP2K1, STAT4,
CD28, ZAP70, CAMK4, RAF1, IL12RB1
